Organism: Homo sapiens
Source: DisGeNET, all sources
Class: Disease or Syndrome

Score 0.3 or more (5):
VLDLR WDR81 CA8 ATP8A2 TUBB2B

Score below 0.1, mostly text-mined (15):
ADH1C AQP4 CACNA1F DRD4 FGF9 GJB2 NRG1 PKD2 PRKCSH PTH SFTPC SLC6A3 GJB6 ACAD8 HPGDS

Disease: Dysequilibrium syndrome
UMLS: C0394006
